# ubiquitin-dependent protein catabolic process via the C-end degron rule pathway

Organism: Xenopus tropicalis
Source: Gene Ontology annotations
Aspect: biological process
Evidence codes: IBA biological aspect of ancestor; IEA electronic annotation; ISS sequence or structural similarity

The chemical reactions and pathways resulting in the breakdown of a protein or peptide covalently tagged with ubiquitin, via the DesCEND (destruction via C-end degron) pathway. In the DesCEND pathway, C-terminal residues (C-end degrons) in substrates are recognized by Cul2-RING and Cul4-RING E3 ligases, whereupon the substrates are linked to ubiquitin and then delivered to the proteasome for degradation. C-end degrons can be present in full-length proteins, truncated proteins or proteolytically cleaved forms.

Genes annotated directly (3):
- dcaf12 (DDB1 and CUL4 associated factor 12): acts upstream of or within, ISS
- fem1b (fem-1 homolog B): acts upstream of or within, IEA
- cul2 (cullin 2): involved in, IBA

Identifier: GO:0140627
Synonyms: DesCEND
Parent terms: is a proteasome-mediated ubiquitin-dependent protein catabolic process
